Organism: Homo sapiens
Source: Harmonizome dataset COMPARTMENTS Curated Protein Localization Evidence Scores
Set type: cellular component
Association: protein-cellular component associations by integrating evidence from manual literature curation
Measurement: association by literature curation

Genes (8):
- DMTN (dematin actin binding protein)
- SPTA1 (spectrin alpha, erythrocytic 1)
- SPTBN1 (spectrin beta, non-erythrocytic 1)
- RHBG (Rh family B glycoprotein)
- ANK1 (ankyrin 1)
- SPTB (spectrin beta, erythrocytic)
- EPB41 (erythrocyte membrane protein band 4.1)
- ANK3 (ankyrin 3)

Gene set: spectrin-associated cytoskeleton
The part of the cytoskeleton composed of spectrin, protein 4.1 and ankyrin. Spectrin-associated cytoskeleton is associated with the plasma membrane. (Gene Ontology, GO_0014731)
